# Ran

Organism: Mus musculus
Source: miEAA, miRTarBase mature

microRNAs (2):
mmu-miR-3471 mmu-miR-335-5p
